Organism: Caenorhabditis elegans
Source: WormEnrichr library Coexpression Predicted GO Molecular Function 2018
Set type: genes predicted for the term from their co-expression with genes already linked to it

Genes (200):
abts-1, abts-3, acr-12, acr-19, acr-2, acr-5, acr-6, aex-6, amt-2, amt-3, arrd-17, avr-14, C01C4.3, C09G1.4, C38C3.4, cal-2, cal-4, cal-8, capa-1, ccb-1, cdkl-1, cest-19, cha-1, che-3, che-7,
cho-1, cka-2, ckk-1, ckr-2, clip-1, cmk-1, cng-2, cpna-4, cpna-5, daf-37, daf-7, dgk-1, dhhc-11, dop-1, dop-2, dop-3, dop-5, dop-6, eat-4, egl-2, egl-47, exp-1, exp-2, F10E7.9, F21D12.3,
F32D8.15, F43C9.2, flp-1, flp-22, flp-9, gar-1, gar-2, gbb-1, gbb-2, glc-3, glc-4, glr-1, glr-5, glr-8, gnrr-1, gnrr-4, gpa-14, gpa-2, gpa-3, gpa-7, gpcp-1, ida-1, ifta-1, irk-1, jnk-1,
K11H12.9, kcnl-1, kcnl-2, kcnl-3, kcnl-4, kvs-1, kvs-2, kvs-3, kvs-4, lev-1, lgc-10, lgc-25, lgc-30, lgc-37, lgc-38, lgc-39, lgc-4, lgc-41, lgc-46, lgc-53, lgc-56, lgc-57, lgc-58, lim-4, lron-14,
M03C11.1, mapk-15, marc-5, mec-1, mec-10, mec-17, mec-3, mec-4, mec-7, mgl-3, mod-1, mod-5, mps-1, ncx-4, ncx-5, nhr-258, nmr-1, npr-1, npr-16, npr-17, npr-18, npr-27, npr-3, npr-4, osm-5,
pag-3, pcdr-1, pde-1, pde-4, pdfr-1, plc-1, pmk-2, ptl-1, ptp-3, rab-3, rab-37, rgs-2, ric-19, sad-1, sbt-1, scd-2, scrm-2, seb-3, ser-2, ser-3, ser-4, ser-7, shk-1, shl-1, shw-1,
shw-3, slo-2, snt-3, snt-4, snt-7, sod-4, sra-12, stg-1, stn-1, sulp-1, syd-1, T04C9.1, T08G11.3, T23G4.2, tag-180, tba-5, tbc-16, tbc-18, tbc-8, tig-2, tmc-1, trk-1, trp-1, trp-2, twk-17,
twk-23, twk-29, twk-43, twk-7, tyra-2, tyra-3, ubc-17, unc-10, unc-103, unc-13, unc-14, unc-18, unc-2, unc-25, unc-30, unc-31, unc-36, unc-38, unc-58, unc-73, unc-77, unc-80, unc-86, unc-9, xbx-1

Set: ATP-dependent microtubule motor activity, plus-end-directed (GO:0008574)
